Organism: Xenopus laevis
Source: Gene Ontology annotations
Aspect: molecular function
Evidence codes: IEA electronic annotation

Genes annotated directly (2):
- lars1.L (leucyl-tRNA synthetase 1 L homeolog): enables, IEA
- lars2.L (leucyl-tRNA synthetase 2 L homeolog): enables, IEA

GO term: leucine-tRNA ligase activity
Catalysis of the reaction: leucine + ATP + tRNA(Leu) = AMP + diphosphate + 2 H+ + Leu-tRNA(Leu).
Identifier: GO:0004823
Synonyms: leucyl-tRNA synthetase activity
Parent terms: is a aminoacyl-tRNA ligase activity
